Phenotype: decreased protein localization to mitotic spindle during anaphase
Species: Schizosaccharomyces pombe
Database: PomBase single-locus phenotype annotations
Description: A cell phenotype observed in the vegetative growth phase of the life cycle in which the localization of a protein to the mitotic spindle is decreased during anaphase.
Identifier: FYPO:0007729
Synonyms: decreased protein localisation to mitotic spindle during anaphase; decreased protein localization to mitotic spindle during anaphase during vegetative growth; decreased protein localization to spindle during mitotic anaphase; reduced protein localization to mitotic spindle during anaphase
Parent terms: is a decreased protein localization to mitotic spindle

Genes whose perturbation gives this phenotype (1):
- dis1 (TOG/XMAP215 microtubule plus end tracking polymerase Dis1): dis1-6E (amino_acid_mutation, Not assayed or wild type, microscopy) PMID:16920624
